Organism: Xenopus tropicalis
Source: Gene Ontology annotations
Aspect: biological process
Evidence codes: IBA biological aspect of ancestor; IEA electronic annotation

Genes annotated directly (4):
- LOC101732341 (protein FAM162A): involved in, IBA
- fam162a (family with sequence similarity 162 member A): involved in, IBA
- bid (BH3 interacting domain death agonist): acts upstream of or within, IEA | involved in, IBA
- mllt11 (MLLT11, transcription factor 7 cofactor): involved in, IBA

GO term: positive regulation of release of cytochrome c from mitochondria
Any process that increases the rate, frequency or extent of release of cytochrome c from mitochondria, the process in which cytochrome c is enabled to move from the mitochondrial intermembrane space into the cytosol, which is an early step in apoptosis and leads to caspase activation.
Identifier: GO:0090200
Parent terms: is a positive regulation of organelle organization; is a regulation of release of cytochrome c from mitochondria
Regulates: positively regulates release of cytochrome c from mitochondria
